Set: PMC9302041-DataSheet 1.docx-1-MAP3K7 MAP3K7
Species: Homo sapiens
Database: Enrichr library Rummagene kinases
Study: PMC9302041
Set type: gene sets mined from supplementary tables of open-access papers
Resource: https://rummagene.com/

Genes (35):
- MAPK8 (mitogen-activated protein kinase 8)
- MASP1 (MBL associated serine protease 1)
- MASP2 (MBL associated serine protease 2)
- MAVS (mitochondrial antiviral signaling protein)
- MBL2 (mannose binding lectin 2)
- MC2R (melanocortin 2 receptor)
- MCM10 (minichromosome maintenance 10 replication initiation factor)
- MCM4 (minichromosome maintenance complex component 4)
- MED13L (mediator complex subunit 13L)
- MEFV (MEFV innate immunity regulator, pyrin)
- MICA (MHC class I polypeptide-related sequence A)
- MICB (MHC class I polypeptide-related sequence B)
- MLPH (melanophilin)
- MOGS (mannosyl-oligosaccharide glucosidase)
- MPI (mannose phosphate isomerase)
- MPO (myeloperoxidase)
- MR1 (major histocompatibility complex, class I-related)
- MRE11 (MRE11 double strand break repair nuclease)
- MRTFA (myocardin related transcription factor A)
- MS4A1 (membrane spanning 4-domains A1)
- MSH5 (mutS homolog 5)
- MSH6 (mutS homolog 6)
- MSN (moesin)
- MST1 (macrophage stimulating 1)
- MST1L (macrophage stimulating 1 like (pseudogene))
- MTHFD1 (methylenetetrahydrofolate dehydrogenase, cyclohydrolase and formyltetrahydrofolate synthetase 1)
- MTPAP (mitochondrial poly(A) polymerase)
- MVK (mevalonate kinase)
- MX1 (MX dynamin like GTPase 1)
- MX2 (MX dynamin like GTPase 2)
- MYD88 (MYD88 innate immune signal transduction adaptor)
- MYO5A (myosin VA)
- MYO5B (myosin VB)
- MYSM1 (Myb like, SWIRM and MPN domains 1)
- NBAS (NBAS subunit of NRZ tethering complex)
